# ZNF425 (zinc finger protein 425)

Organism: Homo sapiens
Source: ChEA3 tissue library, hematopoietic
Content: genes co-expressed with the factor in samples of this tissue

Co-expressed genes (300):
CTD-2521M24.4 SRCIN1 DBNDD1 SPOCD1 AC016991.1 NENFP3 FAM177A1 RP11-307A17.2 RPL17P19 EFCAB10 ACACB PATJ CHRNA1 AC016712.1 ZNF382 AC025263.3 INSYN1 AC005740.3 LRRC37A9P CIMIP5 FAM90A27P HES2 A1BG TRUB2 CUL1P1
CH17-60O17.11 IGHVII-44-2D GJC1 RP1-217P22.2 HK2P1 A2ML1 RP11-404K5.1 ZNF556 LCE2B TRPM6 RP11-96F8.1 CROCCP3 AC008914.1 TRIM63 OR5AC2 OBSCN-AS1 SSTR2 USHBP1 DUX4L28 OR52Y1P RSPH1 CHDH PRPF38AP1 LRRC37A CXCL1P1
RP11-456A14.1 CLDN25 EIF5P2 UBTFL3 PTGES3P5 RP4-724P12.2 RP11-44N17.2 RP11-118H4.3 OR4A18P MARK2P4 ELL2P3 RP11-79M21.3 ST6GALNAC2P1 RXFP3 OR5AL1 AF238378.7 SPEM2 RP11-667M19.5 WNT8A RP11-223J15.2 COQ6 MTCO2P5 PRAMEF30P OR2AL1P RP11-561N12.8
TYRO3 PPP1R3E RCE1 LYZL4 PDCD6IPP2 RP4-666O22.3 RP11-810H18.1 ZNF470 PIGPP4 RP11-25D10.2 RP11-428I12.1 PLPP2 PGAM1P13 SHISA9 VN1R4 ADAM7 RP11-616K6.1 OR4K6P EPPIN C6orf141 SAMD12 RP11-1037D22.1 LRRC56 OR51A4 RP11-397K18.1
DUX4L17 ZNF414 LIPF SLC46A1 AC004953.1 CA5A CPA4 DENND2C CCDC122 AC009274.6 GSDMB STX1B RP11-787P24.4 KRTAP2-2 POTEA RP11-429A20.2 ADAM29 TMEM213 KLF2P4 RP11-104H15.12 CFAP54 CRB1 THAP12P4 ARHGEF26 NMNAT1
C5AR2 SLC29A4 ANKRD30BP2 RP11-548K12.3 GTF2IRD1 ORC6 TACC2 CFAP418 PODNL1 RPS20P22 FAM9C KRTAP13-4 KCNA1 AC060834.2 SH2D3A RP11-68D16.2 RP11-174C7.1 TTC16 RP11-339F13.2 AC111200.2 CCDC24 OLA1P1 RP11-401N16.2 ARHGAP29 ACOT12
RP11-124D2.7 DNAI4 CTCFL TIPE3 RP11-101E19.7 SLC28A2 SYT5 ZBTB8B RP5-961K14.2 CHST6 KCTD1 TSLIG3C AC009950.1 CTC-281F24.3 AC093826.1 CFL1P8 KCNA7 ADAMTS4 NOP56P2 PRR19 PDE4C CDH15 ZNF90P3 FTLP3 GGT6
ETF1P2 WFDC1 ACER3 TSPAN10 NANOG RP1L1 WIZP1 PPEF1 GDPGP1 LLNLF-18A12.1 PECR GTF2IRD2 CCDC198 CATSPERG CATSPER2 SPATA17 CLEC4E TLCD2 CHN2 CLN6 TATDN1 RPS12P23 DBX1 AGTR2 MOBP
P2RX5-TAX1BP3 RP11-28B23.1 GAPDHP15 HAP1 RPL32P33 PGBD5 ANKRD62 CATSPER2P1 DMRT2 CCT6B SLC1A6 GPR157 SPRYD4 NWD1 PDLIM2 GEMIN6 TXNDC12 RPL21P47 POU2F3 CALHM4 RP11-440D17.2 SPPL2A L2HGDH AC007040.11 DENND2A
SEC14L6 KCNJ5 MOGAT3 DNAJC22 BSNDP4 XDH AP002962.1 RPL6P25 IGFL4 CPT1C ALDH7A1 HMGB3P27 DMBX1 PCDHB1 SEC14L5 RP11-286N22.8 NPAP1 CCDC81 RP11-139G7.1 DYNAP DEPDC1B BNIP3P28 KCNE1 CA10 FGFR1OP2P1
ZSCAN31 TMEM130 SCRG1 RP11-113C12.2 AC073065.3 ZNF592 RP11-313C15.2 HERC2P5 PRKN HERC2P8 RP11-231P20.2 FLJ42102 RIMS2 RHBG WDR31 AC008132.13 RP11-5G18.2 KCNB1 SLC7A14 ZNF554 CLLU1 IFT22 CNTNAP1 MPLKIP OR10AG1
LHFPL5 CNDP1 AC008072.1 RP11-323I15.2 ICE2P2 AP003068.18 HSPE1P5 DACH2 ZNF843 UNC13C ADGRF1 FRG1HP SCN1B KRTAP7-1 TFAP4 KSR2 PIGR CATIP RP11-195C7.2 OR8U3 MAP2K5 RFTN2 HSD3BP1 PCDHA10 DMBT1L1
